# negative regulation of protein import into nucleus (GO:0042308)

Organism: Caenorhabditis elegans
Source: WormEnrichr library GO Biological Process AutoRIF Predicted zscore
Set type: genes predicted for the term from their co-expression with genes already linked to it

Genes (200):
adbp-1, AH9.3, aho-3, ain-1, arf-1, arx-6, ash-2, atg-5, attf-2, atz-1, B0393.8, bath-9, baz-2, brc-1, C05C8.5, C05D9.7, C06E1.1, C08B11.9, C40A11.2, C40A11.3, C41D11.9, C56E6.2, cash-1, cdc-73, cdl-1,
cec-1, ceh-16, ceh-38, ceh-86, cfim-1, chaf-1, cir-1, cks-1, cox-5A, cpsf-4, csc-1, cyk-4, D1046.18, D2030.8, D2089.8, dib-1, dnc-4, dnj-30, dpff-1, dpy-30, dscc-1, E02D9.1, EEED8.15, egl-26, ekl-4,
elb-1, elof-1, epc-1, F13C5.2, F22B5.10, F25H2.4, F28B4.4, F33E2.5, F52D10.2, F54D5.5, F54E7.9, F57B10.8, fbxc-51, fdx-2, fkb-1, flcn-1, flh-2, flwr-1, glb-26, gnrr-2, hel-1, hil-3, his-72, hlh-2, hmg-1.1,
hmg-1.2, hpl-1, hpl-2, hsb-1, htz-1, inx-2, jhdm-1, K04B12.2, K04G7.1, K05C4.7, kbp-2, kin-10, knl-3, let-381, let-607, lin-26, lin-37, lin-40, lin-54, lnp-1, lsm-1, lsm-3, lsy-2, lsy-22, mag-1,
mbk-2, mdt-10, mdt-18, mog-3, mrg-1, mvb-12, nbet-1, nfyb-1, nova-1, nra-3, nrd-1, nuaf-6, nyn-2, orc-2, pab-2, pbrm-1, pen-2, pmlr-1, pola-1, pot-1, pph-6, pqn-21, prp-40, R05F9.9, R11G1.7,
rfc-3, rib-2, rmif-2, rnf-121, rnp-1, rnp-7, rpb-10, rsp-4, rsp-6, sam-4, selt-1.1, set-33, sex-1, sfxn-1.4, skr-21, sld-5, smut-1, snfc-5, snpn-1, snr-1, snr-7, sorf-1, ssna-1, sur-6, swsn-6,
swsn-7, sys-1, T02E1.2, T02E9.5, T04H1.5, T05H10.4, T05H4.11, T07A9.15, T07F10.3, T22B7.4, T22C8.3, T23F11.4, T23F2.5, T28C6.10, T28D9.1, T28F4.1, taf-10, tag-120, tag-65, tcl-2, top-1, tost-1, tres-1, unc-59, unc-61,
VB0393L.2, vhl-1, W09G3.8, wac-1.2, wrm-1, Y17G7B.18, Y23H5A.2, Y37E11AM.2, Y39G8B.2, Y42H9AR.4, Y48G1C.12, Y49F6C.2, Y4C6B.1, Y54E10BL.3, Y54G11A.9, Y57G11C.33, Y69A2AR.28, Y69H2.1, Y71H2AM.6, Y73B6BL.12, Y87G2A.18, zen-4, ZK484.3, ZK546.19, ZK856.11
